Organism: Schizosaccharomyces pombe
Source: Gene Ontology annotations
Aspect: biological process
Evidence codes: IMP mutant phenotype

Genes annotated directly (2):
- pli1 (SUMO E3 ligase Pli1): involved in, IMP PMID:19756689
- rec11 (meiotic cohesin complex STAG protein Rec11): involved in, IMP PMID:25579976

GO term: linear element assembly
The cell cycle process in which linear elements are assembled in association with fission yeast chromosomes during meiotic prophase. Linear element assembly begins with LinE complex formation and ends when LinE complexes are associated with chromatin in structures visible as nuclear foci. A linear element is a proteinaceous scaffold related to the synaptonemal complex.
Identifier: GO:0030999
Parent terms: is a cellular component assembly; is a meiotic cell cycle process; part of homologous chromosome pairing at meiosis
